chloride channel regulator activity
Bos taurus, Gene Ontology annotations

Binds to and modulates the activity of a chloride channel.

Identifier: GO:0017081
Parent terms: is a ion channel regulator activity
Child terms with annotated genes: chloride channel inhibitor activity (1)
Aspect: molecular function
Evidence codes: IEA electronic annotation; ISS sequence or structural similarity

Genes annotated directly (3):
- NHERF1 (NHERF family PDZ scaffold protein 1): enables, ISS; IEA
- CHRNA7 (cholinergic receptor, nicotinic, alpha 7): enables, ISS
- CLCN2 (chloride voltage-gated channel 2): enables, IEA

Further genes annotated to more specific terms (1):
CFTR
